Organism: Drosophila melanogaster
Source: Alliance of Genome Resources curated wild-type expression

Genes expressed here (1):
- Ir56a (Ionotropic receptor 56a): (third instar larval stage, in situ reporter) PMID:29367405

Structure: abdominal 7 ventral multidendritic neuron v'td2
Ventral multidendritic neuron v'td2 with its soma located in segment A7. It has a projection that terminates in the ventrolateral fascicle (Qian et al., 2018).
Identifier: FBbt:00002588
Parent terms: is a larval abdominal 7 neuron; is a larval abdominal ventral multidendritic neuron v'td2
